# Partial hydatidiform mole ORPHA:254693

Organism: Homo sapiens
Source: Enrichr library Orphanet Augmented 2021
Set type: genes associated with a disease
Resource: http://www.orphadata.org/

Genes (102):
PRDM14, LCK, TCL1B, TNFRSF8, CD79A, PPP1R17, MRGPRX1, MAP4K1, TEX13B, CRYBA4, CARMIL2, HES3, GDF3, BNIP3P9, TRIM60, DRD3, OLIG3, DNMT3L, DPPA3, SLC7A3, HYAL6P, CLDN6, BTBD6P1, SELENOV, CRYGEP,
PIM2, SEMG1, OR52A1, DGKK, SUPT20HL2, LIN28A, RTP1, NLRP4, DPPA4, KHDC3L, PAX5, ECEL1P1, TPRX2, OTX2, ZSCAN10, CRIPTO, RASGRP2, TKTL1, C4orf51, DAZL, LEFTY1, DMRTB1, SLC25A3P1, DPPA3P2, NLRP2,
NODAL, CD19, CARD11, ADGRG5, GUCA1A, HTR3A, BEND4, ARID3B, POU5F1, C19orf84, PNOC, VN1R87P, LUZP4, LY6L, GET1P1, CDX4, NANOGP8, FGF4, NLRP7, ITLN2, MS4A1, KIF21B, TCL1A, CR1L, SIT1,
DPPA2, TSGA10IP, UTF1, VRTN, GJA10, UCMA, FCHO1, NCR1, PRAMEF6, KLF18, LEFTY2, TRIM75, ZNF705D, PRR23B, LIM2, PRAMEF5, CRYGB, RPS6P12, FAM120A2P, SERPINB9, FAM90A27P, CNMD, DPEP3, HDGFL1, DPPA5,
L1TD1, CD79B
